Transcription factor: ELF4 (E74 like ETS transcription factor 4)
Species: Homo sapiens
Database: ChEA3 tissue library, endocrine glands
Content: genes co-expressed with the factor in samples of this tissue

Co-expressed genes (300):
FASTKD5, STAC, SLC3A2, SMIM13, WDCP, PLAGL2, YBX1, CDK2, SURF4, RAD18, TOR1B, E2F1, TMEM201, DDX20, CH507-236L23.2, CH507-338C24.2, E2F8, YTHDF2, SLC35A2, PVR, TAF5, TNPO2, RFLNB, TAF4, DOHH,
PGBD1, PAK2, MED1, LRRC59, PLEKHF2, NUP153, SENP1, MASTL, TIGD6, KIRREL1, KPNA4, LIG4, TOP3A, PSMD8, TXLNG, YWHAG, NRAS, SLC16A1, SCYL2, RAB35, UBQLN1, CDC25A, QSOX2, PLK4, ZNF670,
URB2, MAPRE1, ENTPD7, C4orf46, GPR176, PEA15, ETF1, CUL2, CHAF1A, COX10, GLA, GAS2L3, TXNDC16, LRRC8E, ZNF281, HASPIN, ATAD2, CABLES2, HCN2, YWHAZ, YES1, NEMP1, CDKN2A, RFK, ZNF324,
CLPTM1, SPRTN, DIAPH3, AMH, GBA1, WASF1, CDC23, MTFR2, GGH, DAPK3, BYSL, GLO1, AGFG1, COPS3, NSUN2, GNG12, KLHL25, NCAPG2, AC006486.9, DTL, HEATR1, SMG5, XPO6, ZNF695, LRP12,
ONECUT2, KHDRBS3, TUFT1, ARL5B, EMC8, RCOR1, NUP58, ADAM11, ASAP1, E2F3, DNA2, ZNF35, CDCA4, ERCC6L, NFYA, PGAP6, TLCD3A, HIC2, PANK3, SET, PI4K2A, POLD2, RAD51AP1, PTBP3, ELL,
CASP3, ELK1, TICRR, POM121, ALYREF, USP12, RACGAP1, CCNT1, PSMC1P1, CBL, B4GALT5, USP1, SHOX2, SCML1, SRFBP1, LYPD1, UBQLN4, ZNF367, RBM12, PPRC1, ANKRD33B, ZNF408, NOC2L, APC2, SLBP,
UHMK1, FAM168B, RPL7AP65, ZNF322P1, HNRNPK, SHLD3, POLR3D, TXNL4B, GATAD2A, MCM10, KYAT1, RP11-61N20.3, ZSWIM4, DDX21, CERS1, CENPO, MFAP3, AOC2, MTF1, MUL1, CFHR3, MCM2, TAF9, INSIG1, GPR3,
PIP4K2C, RBBP5, MOB1A, MTMR2, PTBP1, BRAP, CDC6, KCTD5, GPRIN1, ILRUN, RPS6KC1, RBM27, XRCC4, NOL11, MAD2L2, PSMD11, NEU1, SACK1G, STX1A, TRMT61A, CDC25C, NXT2, RAD54L, ZBTB6, ZSCAN20,
SGPP1, MSANTD3, ADNP2, MAK16, UTP20, ATP6V1H, IP6K1, AL365181.1, FEN1, ZFYVE1, EXOSC10, RAD23B, PLD6, GLRB, PIP4P1, RASAL2, TET3, LIN54, VAMP7, CIP2A, NPLOC4, RBM24, RP11-463D19.2, PHLDA2, CTD-2410N18.5,
RP11-529K1.3, KPNB1, ZNF473, RAB8B, KIF24, ABCF1, RLF, ALKBH1, LRFN4, DCAF13, SOCS4, PAK1IP1, MMGT1, LGALS8, RP11-38C17.1, YARS1, KLHL15, DNMT1, MTPN, BATF3, SPAG1, ARL13B, DIPK2A, TMX2P1, ASPHD1,
BZW1P1, KLHL26, NUFIP2, DLX2, PPP2R2A, UCN2, FIRRM, RPRD1B, IPO4, B3GNT5, TFRC, LCORL, ZBTB9, NFIL3, SNX12, M6PR, GPANK1, MED26, TNFSF9, PCNA, CENPQ, KHSRP, PLP2, FANCB, VPS18,
AK4, TMED7-TICAM2, ZNF878, TEX10, TFAM, SPINDOC, RRN3, UBE2S, SDCBP, SLC9A6, HNRNPMP1, PAICSP1, SH2D5, FANCA, TRIM25, RP11-575G13.2, SEC61A2, CLIC4, CCNE1, CLTC, PMAIP1, TAF4B, MEX3C, RP11-45M22.4, ZNF887P
